Disease: achromatopsia 2
Species: Caenorhabditis elegans
Database: Alliance of Genome Resources disease annotations
Description: An achromatopsia that has material basis in homozygous or compound heterozygous mutation in the CNGA3 gene on chromosome 2q11.
Identifier: DOID:0110007
Synonyms: ACHM2; CNGA3-RELATED RETINOPATHY; RMCH2; Rod monochromacy 2; Rod monochromatism 2; total color blindness
Parent terms: is a autosomal recessive disease; is a achromatopsia
Evidence codes: IEA electronic annotation

Associated genes (5):
- cng-3 (Cyclic nucleotide-binding domain-containing protein): implicated via orthology, IEA based on CNGA3 (Hsa), Cnga3 (Mmu)
- tax-4 (Cyclic nucleotide-gated channel): implicated via orthology, IEA based on CNGA3 (Hsa), Cnga3 (Mmu)
- cng-2 (Cyclic nucleotide-binding domain-containing protein): implicated via orthology, IEA based on CNGA3 (Hsa), Cnga3 (Mmu)
- che-6 (Cyclic nucleotide-binding domain-containing protein): implicated via orthology, IEA based on CNGA3 (Hsa), Cnga3 (Mmu)
- cng-1 (Cyclic nucleotide-binding domain-containing protein): implicated via orthology, IEA based on CNGA3 (Hsa), Cnga3 (Mmu)
